Organism: Homo sapiens
Source: GenCC gene-disease validity submissions

Genes (1):
- CCDC88A (coiled-coil and HOOK domain protein 88A): strong (autosomal recessive, Labcorp Genetics (formerly Invitae)) PMID:26917597 PMID:30287594; supportive (autosomal recessive, Orphanet) PMID:26917597; moderate (autosomal recessive, G2P) PMID:26917597 PMID:30392057

Disease: PEHO-like syndrome
Identifier: MONDO:0020495
